Organism: Homo sapiens
Source: Enrichr library PFOCR Pathways 2023
Set type: genes read from a pathway figure of a published paper
Resource: https://pfocr.wikipathways.org/

Genes (10):
- AKT1 (AKT serine/threonine kinase 1)
- CXCL9 (C-X-C motif chemokine ligand 9)
- IFNAR1 (interferon alpha and beta receptor subunit 1)
- IFNAR2 (interferon alpha and beta receptor subunit 2)
- IRF1 (interferon regulatory factor 1)
- IRF9 (interferon regulatory factor 9)
- JAK1 (Janus kinase 1)
- MX1 (MX dynamin like GTPase 1)
- STAT1 (signal transducer and activator of transcription 1)
- TYK2 (tyrosine kinase 2)

Gene list: PMC4512304 F2
Study: PMC4512304
